PD243038
Homo sapiens, Probes & Drugs

Targets (15):
- ALDH1A1 (aldehyde dehydrogenase 1 family member A1): biochemical pActivity 4.4
- AMPC: biochemical pActivity 5.55
- HPGD (15-hydroxyprostaglandin dehydrogenase): biochemical pActivity 4.5
- HSD17B10 (hydroxysteroid 17-beta dehydrogenase 10): biochemical pActivity 4.55
- KDM4E (lysine demethylase 4E): biochemical pActivity 4.45
- KMT2A (lysine methyltransferase 2A): biochemical pActivity 5.4
- LMNA (lamin A/C): biochemical pActivity 4.95
- MAPK1 (mitogen-activated protein kinase 1): biochemical pActivity 5.5
- MEN1 (menin 1): biochemical pActivity 5.4
- NPSR1 (neuropeptide S receptor 1): biochemical pActivity 5.0
- POLB (DNA polymerase beta): biochemical pActivity 4.05
- PTK2B (protein tyrosine kinase 2 beta): biochemical pActivity 5.57
- RORC (RAR related orphan receptor C): biochemical pActivity 5.62
- SKA: biochemical pActivity 5.78
- TSHR (thyroid stimulating hormone receptor): biochemical pActivity 4.8
